Organism: Aspergillus nidulans FGSC A4
Source: Gene Ontology annotations
Aspect: cellular component
Evidence codes: IBA biological aspect of ancestor; IEA electronic annotation

Genes annotated directly (1):
- aspD: is active in, IBA | located in, IEA

Genes annotated directly: is active in, IBA (6):
sumO, aspB, ANIA_08270, aspE, aspA, aspC

Further genes annotated to more specific terms (4):
- ANIA_03691 (putative AAA family ATPase)
- ANIA_04706 (type II myosin)
- bud4 (protein bud4)
- nap1 (histone chaperone NAP1)

GO term: septin ring
A tight ring-shaped structure that forms in the division plane at the site of cytokinesis; composed of members of the conserved family of filament-forming proteins called septins as well as septin-associated proteins. This type of septin structure is observed at the bud neck of budding fungal cells, at the site of cell division in animal cells, at the junction between the mother cell and a pseudohyphal projection, and also within hyphae of filamentous fungi at sites where a septum will form.
Identifier: GO:0005940
Parent terms: is a septin cytoskeleton; part of cytoskeleton; part of cell cortex
Child terms with annotated genes: cellular bud neck septin ring (1); hyphal septin ring (3); medial cortex septin ring (1)
